Organism: Rattus norvegicus
Source: miEAA, GO Annotations indirect mature

microRNAs (14):
- rno-miR-1-3p
- rno-miR-181a-5p
- rno-miR-206-3p
- rno-miR-221-3p
- rno-miR-222-3p
- rno-miR-29a-3p
- rno-miR-29b-3p
- rno-miR-30a-5p
- rno-miR-30b-5p
- rno-miR-30c-5p
- rno-miR-320-3p
- rno-miR-34a-5p
- rno-miR-92a-3p
- rno-miR-9a-5p

microRNA set: multicellular organism growth (GO:0035264)
